Organism: Homo sapiens
Source: ChEA3 tissue library, cervix
Content: genes co-expressed with the factor in samples of this tissue

Co-expressed genes (300):
CFL1P1, CLDN15, ERICH6B, RP4-682C21.2, B3GALT2, ACHE, HESX1, MYCT1, HTR3B, SYCP1, CTB-47B11.1, ST13P19, GTF3AP2, MTND6P18, ITPRID1, RPL3P5, UBA52P8, RPL31P7, DCDC2B, RP11-114M5.1, TIGD3, LRTM2, SLC22A1, RPL23AP86, CTD-2036J7.1,
SHC1P2, AC090286.2, FAM204BP, CD72, RP11-883G10.1, RP4-799P18.5, AP001258.5, RGS22, RPL3P11, RP11-8P13.1, CLPS, TRIM60, SDHCP4, RPS18P1, OR6K4P, AK4P6, AC073464.11, SERPINI2, RP11-699A7.1, TXNP7, PPP1R12BP1, AC002486.2, TRAV12-3, CTD-2347I17.1, CCL3L1,
HSPE1P18, RP11-536C10.1, RP11-262M14.2, RP11-254B13.4, HTR3E, CYCSP20, RP11-546B8.5, RGPD4, LRRC37A14P, RP11-560I19.2, ST13P11, RP11-319C21.1, GOLGA8S, RPSAP1, RP11-759L5.2, CR1L, YES1P1, MPST, PPIAP23, SPESP1, RPL36AP45, HSPD1P2, RSAD2, SLC51B, ATF7IP2,
SPATA9, KLKB1, TWF1P1, AC097523.1, CLIC4P1, RP11-555K12.1, AC009133.22, RPL23AP15, HNRNPA3P10, ZNF707, RPL12P8, HNRNPA1P21, SLC67A1, RP11-582E3.4, KLF3P1, RP11-367G18.2, CCL8, SCN4B, SLC66A1, RPL23AP59, DEFB1, GNB1L, RP11-195B21.3, RP1-217P22.2, C11orf65,
TNFSF11, HSP90AB4P, KLRF1, NCF1B, ZNF575, FAM3A, RPS24P13, AC096649.1, RP11-218F4.2, TRAPPC5, RPS15AP40, ZNF213, CXCR3, ZG16, TBX21, SIRT7, HSPB7, RP11-221H10.2, RP11-548K23.11, AC015688.3, CLEC9A, ZSCAN12P1, PROX2, CXCL10, CYP19A1,
P2RX3, PLAAT3, AF165138.7, ZMAT5, IGHVII-20-3, C19orf81, C1QTNF8, WNT6, ARHGEF9, ASCL2, RPS5P2, RP11-368M16.3, BRICD5, APELA, ADAM1B, TXNP4, MTCO1P14, MIR1199, VAMP5, PACRG, TRGV5, RPL30P12, RP11-140L24.3, RP3-423B22.5, RPL7AP73,
AC073610.5, RPL10P15, DMAP1, RP11-91P24.1, RPS12P18, PTMAP8, GBA2, AC008074.1, HSP90AA2P, PLIN4, B4GALNT4, ICAM5, RP11-346D6.4, RPL5P17, HSP90AB2P, RP11-383F6.1, MUM1, NPTX1, NECAB3, INPP5J, TXNP3, RPL34P1, RP11-313M3.1, PRSS56, LRFN1,
ECI1, RP11-624J6.2, SLC7A9, BTLA, C10orf95, RP3-393E18.1, RPL5P22, GGN, MAPK6P3, PITX3, RPL21P110, HECW2, C1orf122, EFHC2, HSD17B1, MTMR8, NRIP2, ZNF696, ETV7, H2AC10P, PDZD9, MLXIPL, USP2, SERPINE3, ACBD4,
PRR7, RP11-342M3.2, KREMEN2, MEIOSIN, HOXC6, GPR12, RPL21P50, TESPA1, RPS3AP43, EIF4A1P13, RGSL1, ATP6V0A1, DNAJC17, SEPTIN1, RP11-466F5.4, HSPE1P7, SPIRE2, BPIFB4, C1orf35, HOXC9, FOXO6, RPL23AP38, ZNF169, IL17REL, OGG1,
RP11-229M1.2, BSND, HNRNPA1P3, CPA6, NSUN4, RPS12P28, ATPAF2, LRRC26, RP11-486A14.1, C19orf44, ZNF517, RP11-30B1.1, STAP1, RPL21P67, RPL21P42, RP11-360D2.2, SLC2A11, GATD1, CLEC2D, GSTT1, HPD, DBP, DUSP2, ANKS3, RABGAP1L,
CRIPTO3, CH507-9B2.2, NKX2-1, C2CD2L, HAGH, C20orf144, SMIM1, KRTAP9-6, RP11-123M21.2, HMSD, HOXD11, RP11-248J23.5, EPSTI1, CNPY4, DNMT3L, BBIP1, PGP, FAR2P3, TOB2, BRI3, SPATA1, WDR62, AC098831.4, PABPC3, DNASE1L3,
SIRT3, RP11-274E7.2, GALT, ALAS1, STX1B, STAG3L5P, ASPNAT, UGT1A7, PALM, CEBPA, RNASE3, FBXL12, ZNF500, RP13-582O9.6, MPP3, NPHP3, BSPRY, CACYBPP2, NME3, GRM6, FCRLA, GAS2L2, PNPLA3, SH2D6, HOXD4

Transcription factor: ZNF771 (zinc finger protein 771)
